Organism: Danio rerio
Source: FishEnrichr library GO Molecular Function 2018
Set type: genes annotated to a Gene Ontology molecular function

Genes (23):
cdk1 cdk10 cdk11b cdk12 cdk13 cdk14 cdk15 cdk16 cdk19 cdk2 cdk20 cdk21 cdk4 cdk5 cdk6 cdk7 cdk8 cdk9 cdkl1 cdkl5 prpf4ba prpf4bb si:dkey-166c18

Gene set: cyclin-dependent protein kinase activity (GO:0097472)
